Phenotype: sensitive to paraquat
Species: Schizosaccharomyces pombe
Database: PomBase single-locus phenotype annotations
Description: A phenotype observed in the vegetative growth phase of the life cycle in which cells show increased sensitivity to paraquat. Cells stop growing (and may die) at a concentration of paraquat that allows wild type cells to grow.
Identifier: FYPO:0002692
Synonyms: hypersensitive to paraquat; sensitive to paraquat during vegetative growth
Parent terms: is a increased sensitivity to chemical during vegetative growth

Genes whose perturbation gives this phenotype (6):
- sod2 (manganese superoxide dismutase): sod2delta (deletion, cell growth assay) PMID:11350071; sod2delta (deletion, cell growth assay) PMID:27005325
- grx5 (monothiol glutaredoxin Grx5): grx5delta (deletion, cell growth assay) PMID:15796926
- trx2 (thioredoxin Trx2): trx2delta (deletion, cell growth assay) PMID:18758731
- phx1 (DNA-binding transcription factor, stationary phase-specific Phx1): phx1delta (deletion, cell growth assay) PMID:22646093
- grx2 (glutaredoxin Grx2): grx2delta (deletion, cell growth assay) PMID:15358115
- trx1 (thioredoxin Trx1): trx1delta (deletion, cell growth assay) PMID:18758731
